GO term: cytoskeleton of presynaptic active zone
Species: Gallus gallus
Database: Gene Ontology annotations
Description: The specialized cytoskeletal matrix of the presynaptic active zone. It has specialized functions in organizing synaptic events such as immobilisation or translocation of synaptic vesicles, and assembling active zone components. It is believed to form a molecular scaffold that organizes neurotransmitter release sites.
Identifier: GO:0048788
Synonyms: active zone cytomatrix; pre-synaptic cytoskeletal matrix assembled at active zones; presynaptic cytomatrix assembled at active zones; presynaptic cytoskeletal matrix; presynaptic cytoskeletal matrix assembled at active zones
Parent terms: is a cortical cytoskeleton; is a presynaptic cytoskeleton; part of presynaptic active zone cytoplasmic component
Aspect: cellular component
Evidence codes: IBA biological aspect of ancestor

Genes annotated directly (2):
- BSN (bassoon presynaptic cytomatrix protein): is active in, IBA
- PCLO (piccolo presynaptic cytomatrix protein): is active in, IBA
